Organism: Candida albicans SC5314
Source: Candida Genome Database phenotype annotations

Genes whose perturbation gives this phenotype (1):
- ENO1 (phosphopyruvate hydratase): repressible, heterozygous diploid, classical genetics PMID:16453178

Phenotype: utilization of carbon source: absent (glucose)
Parent terms: is a utilization of carbon source: absent
